# Pre-b, Blood

Organism: Mus musculus
Source: singleCellBase
Tissue: Blood

Markers, PMID 32286228 (2):
- Igll1 (immunoglobulin lambda-like polypeptide 1)
- Ms4a1 (membrane-spanning 4-domains, subfamily A, member 1)

Papers: Single cell transcriptomics identifies a unique adipose lineage cell population that regulates bone marrow environment
